Organism: Homo sapiens
Source: Harmonizome dataset HPO Gene-Disease Associations
Set type: phenotype
Association: gene-phenotype associations by mapping disease genes to disease phenotypes
Measurement: association by data aggregation

Genes (18):
- PDGFRB (platelet derived growth factor receptor beta)
- NOTCH3 (notch receptor 3)
- AGPAT2 (1-acylglycerol-3-phosphate O-acyltransferase 2)
- AKT1 (AKT serine/threonine kinase 1)
- FOS (Fos proto-oncogene, AP-1 transcription factor subunit)
- KLLN (killin, p53 regulated DNA replication inhibitor)
- SDHB (succinate dehydrogenase complex iron sulfur subunit B)
- TYROBP (transmembrane immune signaling adaptor TYROBP)
- VDR (vitamin D receptor)
- PTEN (phosphatase and tensin homolog)
- TREM2 (triggering receptor expressed on myeloid cells 2)
- PIK3CA (phosphatidylinositol-4,5-bisphosphate 3-kinase catalytic subunit alpha)
- BSCL2 (BSCL2 lipid droplet biogenesis associated, seipin)
- SDHC (succinate dehydrogenase complex subunit C)
- CAV1 (caveolin 1)
- SDHD (succinate dehydrogenase complex subunit D)
- ZBTB20 (zinc finger and BTB domain containing 20)
- PTCH1 (patched 1)

Gene list: bone cyst
A fluid filled cavity that develops with a bone. (Human Phenotype Ontology, HP_0012062)
Link: http://compbio.charite.de/hpoweb/showterm?id=HP:0012062
